# Joubert syndrome

Organism: Homo sapiens
Source: Enrichr library Rare Diseases GeneRIF Gene Lists
Set type: genes associated with a disease
Resource: https://www.ncbi.nlm.nih.gov/gene/about-generif

Genes (65):
- POC1B (POC1 centriolar protein B)
- ATXN3 (ataxin 3)
- XPNPEP3 (X-prolyl aminopeptidase 3)
- CSPP1 (centrosome and spindle pole associated protein 1)
- CEP120 (centrosomal protein 120)
- RPGR (retinitis pigmentosa GTPase regulator)
- SHH (sonic hedgehog signaling molecule)
- INVS (inversin)
- TTC21B (tetratricopeptide repeat domain 21B)
- CEP41 (centrosomal protein 41)
- BBS1 (Bardet-Biedl syndrome 1)
- TMEM216 (transmembrane protein 216)
- KIAA0753 (KIAA0753)
- KIAA0586 (KIAA0586)
- HAUS5 (HAUS augmin like complex subunit 5)
- KIF7 (kinesin family member 7)
- IFT38 (intraflagellar transport 38)
- CELSR2 (cadherin EGF LAG seven-pass G-type receptor 2)
- TCTN1 (tectonic family member 1)
- CEP104 (centrosomal protein 104)
- ARL3 (ARF like GTPase 3)
- IGF1 (insulin like growth factor 1)
- ZIC1 (Zic family zinc finger 1)
- OFD1 (OFD1 centriole and centriolar satellite protein)
- ZBTB35 (zinc finger and BTB domain containing 35)
- MKS1 (MKS transition zone complex subunit 1)
- B9D1 (B9 domain containing 1)
- TMEM231 (transmembrane protein 231)
- CC2D2A (coiled-coil and C2 domain containing 2A)
- NEK4 (NIMA related kinase 4)
- CEP290 (centrosomal protein 290)
- PIP5K1C (phosphatidylinositol-4-phosphate 5-kinase type 1 gamma)
- LCA5 (lebercilin LCA5)
- NINL (ninein like)
- RPGRIP1L (RPGRIP1 like)
- PDE6D (phosphodiesterase 6D)
- NPHP3 (nephrocystin 3)
- IFT172 (intraflagellar transport 172)
- ARL13B (ARF like GTPase 13B)
- HYLS1 (HYLS1 centriolar and ciliogenesis associated)
- RPGRIP1 (RPGR interacting protein 1)
- RAB8A (RAB8A, member RAS oncogene family)
- NEB (nebulin)
- SUFU (SUFU negative regulator of hedgehog signaling)
- GLIS2 (GLIS family zinc finger 2)
- ARMC9 (armadillo repeat containing 9)
- INPP5E (inositol polyphosphate-5-phosphatase E)
- CPLANE1 (ciliogenesis and planar polarity effector complex subunit 1)
- AHI1 (Abelson helper integration site 1)
- IQCB1 (IQ motif containing B1)
- CEP164 (centrosomal protein 164)
- NPHP4 (nephrocystin 4)
- MICAL3 (microtubule associated monooxygenase, calponin and LIM domain containing 3)
- TCTN3 (tectonic family member 3)
- AURKA (aurora kinase A)
- TMEM138 (transmembrane protein 138)
- PCM1 (pericentriolar material 1)
- AKT1 (AKT serine/threonine kinase 1)
- ATF4 (activating transcription factor 4)
- NEK8 (NIMA related kinase 8)
- TMEM237 (transmembrane protein 237)
- KATNIP (katanin interacting protein)
- HAP1 (huntingtin associated protein 1)
- NPHP1 (nephrocystin 1)
- TMEM67 (transmembrane protein 67)
